Organism: Caenorhabditis elegans
Source: Alliance of Genome Resources disease annotations
Evidence codes: IEA electronic annotation

Associated genes (1):
- evl-18 (Cell division control protein 45 homolog): implicated via orthology, IEA based on CDC45 (Hsa)

Disease: Meier-Gorlin syndrome 7
A Meier-Gorlin syndrome that has material basis in homozygous or compound heterozygous mutation in the CDC45 gene on chromosome 22q11.
Identifier: DOID:0080518
Synonyms: CDC45-RELATED CONDITION; MGORS7
Parent terms: is a autosomal recessive disease; is a Meier-Gorlin syndrome
